Organism: Homo sapiens
Source: miEAA, GO Annotations indirect mature

microRNAs (2):
- hsa-miR-155-5p
- hsa-miR-218-5p

microRNA set: phosphatidylethanolamine catabolic process (GO:0046338)
